# defense response to Gram-negative bacterium (GO:0050829)

Organism: Rattus norvegicus
Source: miEAA, GO Annotations indirect mature

microRNAs (4):
- rno-miR-181c-5p
- rno-miR-195-5p
- rno-miR-199a-5p
- rno-miR-27a-3p
